Organism: Homo sapiens
Source: Gene Ontology annotations
Aspect: molecular function
Evidence codes: IBA biological aspect of ancestor; IDA direct assay; IEA electronic annotation; IMP mutant phenotype; TAS traceable author statement

Genes annotated directly (1):
- SLC5A5 (solute carrier family 5 member 5): enables, IDA PMID:12488351; IDA PMID:18372236; IMP PMID:18708479; IDA PMID:20797386; 7 more

GO term: sodium:iodide symporter activity
Enables the transfer of a solute or solutes from one side of a membrane to the other according to the reaction: iodide(out) + Na+(out) = iodide(in) + Na+(in).
Identifier: GO:0008507
Synonyms: sodium/iodide symporter activity
Parent terms: is a iodide transmembrane transporter activity; is a monoatomic anion:sodium symporter activity
